# locomotory exploration behavior

Organism: Caenorhabditis elegans
Source: Gene Ontology annotations
Aspect: biological process
Evidence codes: IMP mutant phenotype

The specific movement from place to place of an organism in response to a novel environment.

Genes annotated directly (8):
- acy-1 (adenylate cyclase): involved in, IMP PMID:23972393
- pdf-1 (Pigment dispersing factor homolog pdf-1): involved in, IMP PMID:23972393
- pdfr-1 (Calcitonin receptor-like protein 1): involved in, IMP PMID:23972393
- pdf-2 (Pigment dispersing factor homolog pdf-2): involved in, IMP PMID:23972393
- osm-5 (Intraflagellar transport protein 88 homolog): involved in, IMP PMID:27930654
- srx-43 (Serpentine receptor class X-43): involved in, IMP PMID:27799655
- rab-28 (Ras-related protein Rab-28): involved in, IMP PMID:27930654
- mod-1 (Serotonin-gated chloride channel mod-1): involved in, IMP PMID:23972393

Identifier: GO:0035641
Parent terms: is a locomotory behavior; is a exploration behavior
